Organism: Homo sapiens
Source: Harmonizome dataset GO Biological Process Annotations 2025
Set type: biological process
Association: gene-biological process associations from curated gene annotations
Measurement: association by literature curation

Genes (10):
FLCN, FNIP1, GRN, IRGM, LAPTM4B, MCOLN1, MTOR, PPP3CB, SCARB2, TFEB

Set: regulation of lysosome organization
Link: http://amigo.geneontology.org/amigo/term/GO:1905671
